Organism: Mus musculus
Source: miEAA, GO Annotations indirect mature

microRNAs (118):
mmu-let-7b-5p, mmu-let-7e-5p, mmu-miR-101a-3p, mmu-miR-105, mmu-miR-1187, mmu-miR-1188-5p, mmu-miR-1192, mmu-miR-1195, mmu-miR-1197-3p, mmu-miR-1199-5p, mmu-miR-124-3p, mmu-miR-1264-3p, mmu-miR-129-5p, mmu-miR-132-3p, mmu-miR-137-3p, mmu-miR-139-5p, mmu-miR-140-3p, mmu-miR-149-5p, mmu-miR-155-5p, mmu-miR-15a-5p, mmu-miR-17-5p, mmu-miR-181a-5p, mmu-miR-181b-5p, mmu-miR-186-5p, mmu-miR-1892,
mmu-miR-18a-5p, mmu-miR-18b-5p, mmu-miR-190a-5p, mmu-miR-1912-3p, mmu-miR-1929-5p, mmu-miR-1954, mmu-miR-19b-3p, mmu-miR-20a-5p, mmu-miR-210-3p, mmu-miR-216b-5p, mmu-miR-22-3p, mmu-miR-24-3p, mmu-miR-26a-5p, mmu-miR-28a-5p, mmu-miR-297a-5p, mmu-miR-297b-3p, mmu-miR-298-5p, mmu-miR-301b-3p, mmu-miR-3070-2-3p, mmu-miR-3070-3p, mmu-miR-3082-5p, mmu-miR-3089-5p, mmu-miR-30b-5p, mmu-miR-3100-5p, mmu-miR-324-3p,
mmu-miR-326-3p, mmu-miR-327, mmu-miR-329-3p, mmu-miR-330-5p, mmu-miR-340-5p, mmu-miR-342-3p, mmu-miR-344d-3p, mmu-miR-344e-3p, mmu-miR-345-3p, mmu-miR-34b-5p, mmu-miR-34c-5p, mmu-miR-362-3p, mmu-miR-362-5p, mmu-miR-363-5p, mmu-miR-377-3p, mmu-miR-3968, mmu-miR-410-3p, mmu-miR-425-5p, mmu-miR-450b-3p, mmu-miR-450b-5p, mmu-miR-451a, mmu-miR-466a-3p, mmu-miR-466a-5p, mmu-miR-466d-3p, mmu-miR-466d-5p,
mmu-miR-466e-3p, mmu-miR-466e-5p, mmu-miR-466f, mmu-miR-466f-3p, mmu-miR-466f-5p, mmu-miR-466h-5p, mmu-miR-466i-5p, mmu-miR-466j, mmu-miR-466k, mmu-miR-466l-3p, mmu-miR-466l-5p, mmu-miR-466m-5p, mmu-miR-466n-3p, mmu-miR-466n-5p, mmu-miR-466p-5p, mmu-miR-466q, mmu-miR-467f, mmu-miR-467g, mmu-miR-490-3p, mmu-miR-495-3p, mmu-miR-496a-3p, mmu-miR-497b, mmu-miR-501-5p, mmu-miR-503-5p, mmu-miR-5101,
mmu-miR-5135, mmu-miR-544-3p, mmu-miR-546, mmu-miR-590-3p, mmu-miR-667-3p, mmu-miR-669c-3p, mmu-miR-669f-3p, mmu-miR-669m-3p, mmu-miR-669m-5p, mmu-miR-703, mmu-miR-706, mmu-miR-708-5p, mmu-miR-709, mmu-miR-7578, mmu-miR-758-3p, mmu-miR-7b-5p, mmu-miR-802-5p, mmu-miR-9-5p

microRNA set: response to glucose (GO:0009749)
